Phenotype: abnormal regulation of transcription during vegetative growth
Species: Schizosaccharomyces pombe
Database: PomBase single-locus phenotype annotations
Description: A transcription regulation phenotype observed in the vegetative growth phase of the life cycle in which any process of regulation of transcription is abnormal.
Identifier: FYPO:0004527
Synonyms: abnormal regulation of cellular transcription, DNA-dependent, during vegetative growth; abnormal regulation of transcription, DNA-dependent, during vegetative growth
Parent terms: is a transcription regulation phenotype during vegetative growth; is a abnormal cellular process during vegetative growth; is a abnormal regulation of transcription
Child terms with annotated genes: abnormal chromatin silencing at centromere central core (35); increased transcription during vegetative growth (111); decreased transcription during vegetative growth (84); abnormal transcriptional response to amino acid starvation (1); abnormal regulation of transcription by nutrient (1); attenuated increase in transcription during cellular response to stress in presence of small molecule (1)

Genes whose perturbation gives this phenotype (2):
- hrp1 (CENP-A chaperone, CHD family Hrp1): hrp1delta (deletion, Chromatin immunoprecipitation experiment) PMID:20622008
- med15 (mediator complex subunit Med15): med15delta (deletion, Chromatin immunoprecipitation experiment) PMID:20622008

Further genes annotated to more specific terms (207):
abc3, adg3, agn1, alp13, alp5, aps1, arp5, arp8, arv1, asp1, atf1, atp18, bag101, bqt4, caa1, cbp1, cch1, ccq1, cdc10, cdk9, cdt2, cft1, cgs1, cid14, cig2,
ckb1, clr1, clr2, clr3, clr6, cmk1, cnp1, coa5, cox19, cox4, cox6, cox8, cph1, csn1, csn2, ctf1, cyc3, cyr1, dbl2, dbp7, ddb1, dhp1, did4, dis2, dis3,
dot2, dpb3, dpb4, elp1, elp4, elp6, eme1, exo2, exo70, fft3, fil1, fmd2, frp1, fta2, gcn2, gcn5, git1, git3, git5, git7, gpa2, gpd3, gtr2, hat1, hhp2,
hht2, hrp3, hsp90, hst4, htb1, iec1, iec3, ies2, ies4, ies6, ino80, kti12, lac1, lam2, lkh1, loz1, mal2, mam2, map3, mbx1, mcl1, mcm2, mis15, mis6, mkh1,
mms19, msn5, mtq2, mus81, nc-tgp1, ncs1, nht1, nrm1, ofd1, pac1, pck2, pcr1, pdc2, pek1, pht1, pka1, pkd2, pli1, pmc1, pmk1, pmr1, pob3, pof3, pof8, pol1,
pol5, poz1, prz1, pst1, pyp1, qcr2, qcr6, qcr9, rad24, rad25, rad51, rad52, rap1, rep2, res1, res2, rip1, rna14, rnh1, rpa49, rpb1, rpl1101, rpl2702, rpl3703, rps2501,
rps2801, rrn7, rrp6, rst2, scm3, sco1, seb1, ser2, set2, sgf73, shd1, shu1, sim3, sol1, spt20, spt5, spt6, sre1, ssp2, sst4, ste11, str1, sty1, sua7, swi6,
taz1, tda3, teb1, tel2, tfs1, thi1, thi5, tom70, top2, tor1, tor2, tra1, tra2, trm112, trp1322, trx2, trz2, tti1, tti2, tup11, tup12, ubc14, ubr11, uge1, vps20,
vps25, vps32, vps36, wis1, yam8, yhb1, yox1
